Organism: Gallus gallus
Source: Gene Ontology annotations
Aspect: biological process
Evidence codes: IEA electronic annotation

Genes annotated directly (1):
- CACNA2D3 (calcium voltage-gated channel auxiliary subunit alpha2delta 3): involved in, IEA

Further genes annotated to more specific terms (15):
SLITRK1, APP, LOC107054133, CBLN1, IL1RAP, LRRTM3, MDGA1, LOC121106448, IL1RAPL2, GPC4, VPS35, LRFN5, EIF4G1, FZD1, IGSF11

GO term: regulation of presynapse organization
Any process that modulates the physical form of a presynapse.
Identifier: GO:0099174
Synonyms: regulation of presynapse organisation; regulation of presynapse structure
Parent terms: is a regulation of synapse organization
Regulates: regulates presynapse organization
Child terms with annotated genes: regulation of presynapse assembly (14); regulation of terminal button organization (1)
